# PMC9159766-Table 3.Xlsx-Merge Up-Ensembl Id

Organism: Homo sapiens
Source: Enrichr library Rummagene signatures
Set type: gene sets mined from supplementary tables of open-access papers
Resource: https://rummagene.com/

Labelled up (46):
BAIAP2L2, CEMIP, CENPU, COL10A1, COL11A1, CYB5R2, DLX5, DONSON, EEF1A2, FNDC1, GEN1, GLDC, GSTA1, GSTA2, GSTA3, GSTA5, H1-3, HOXB8, IDO1, IFI44, IGF2, IRF7, KCP, MLLT11, MUC3A,
MUC3B, MYL11, MYLK4, NFE2L3, PARP14, PPM1N, PXYLP1, RAB3IP, RSAD2, SLC15A1, SLFN11, SLFN13, SMYD2, SPRN, SPRR1B, TAP1, TAP2, TNFRSF25, TTR, WDR72, XAF1

Study: PMC9159766
